# rno-miR-760-3p

Organism: Rattus norvegicus
Source: miRDB v6.0
Method: targets predicted by MirTarget, scored from 50 to 100; a score above 80 is most likely real

Predicted targets, score 80 to 90 (38):
Fermt1 Megf10 Sema5a Hibadh Slc6a1 Osbpl5 Ankfy1 Zfp641 Htatip2 Hbegf Ap5z1 Tspan9 Reg1a Map3k8 Rab27a Fshb Sdc2 Galk2 Fabp3 Nucleolin Kctd5 Lsm12 Fbxo46 Git1 Fzd1
Necap1 Ripk4 H2ac25 Sec24c Tsc22d2 Rap1gap2 Slc1a5 Slc43a2 Phtf2 Phospho1 Dnmt3b Dlgap1 Zmiz1

Predicted targets, score 90 to 100 (22):
Gbe1, Dgkg, H2bc27, Rab3d, Htt, Tnip1, Sspn, Rpf2, Sptbn4, Pnkd, Clk3, Hist3h2ba, Itpr1, Heyl, Scyl1, Dusp15, Bmal1, Sarm1, Impa2, Actr1b, Kcna6, Mier2

Transcript models since retired from RefSeq, score 80 or more (1):
- NM_001024771
